negative regulation of transcription by competitive promoter binding
Homo sapiens, Harmonizome dataset GO Biological Process Annotations

Any process that stops, prevents, or reduces the frequency, rate or extent of DNA-dependent transcription using a mechanism that involves direct competition for interaction with a promoter binding site. (Gene Ontology, GO_0010944)

Link: http://amigo.geneontology.org/amigo/term/GO:0010944
Set type: biological process
Association: gene-biological process associations from curated gene annotations
Measurement: association by literature curation

Genes (9):
HHEX, BHLHE41, PHB1, CREB1, DACH1, TFAP2A, MUC1, MAD2L2, SMAD7
